Organism: Homo sapiens
Source: Enrichr library GO Molecular Function 2026
Set type: genes annotated to a Gene Ontology molecular function
Resource: http://www.geneontology.org/

Genes (454):
IGFBP5, APLN, SEMA5B, AREG, FBN1, NDP, CD70, GH1, IL1A, HLA-C, ENHO, SFRP2, FGF1, CD86, NRG3, WNT2B, LAMB1, FGF16, CCL4, IFNG, IL24, TAC3, NPFF, REG3A, CSF1,
PENK, INS, ULBP2, EDN1, ICAM3, SEMA3E, ICAM1, MANF, DEFB109B, PRLH, FBN3, CLEC2D, SCT, IL20, IL22, IFNA21, DEFB114, ADM2, CXCL13, WNT9A, ICAM4, WNT3, IFNK, WNT7A, SHH,
TNFRSF14, NMB, AVP, TNFRSF11B, DEFB4A, HGF, IFNA6, CLEC11A, LIFR, C3, MIF, LIF, GDF9, FGF14, TAFA4, ULBP1, HCRT, SEMA4D, FGF8, SCG2, EREG, CGB7, CD274, FAM3D, ANG,
IL10, TSLP, PTN, CXCL10, CXCL17, IL6, DEFB104A, AMELX, BMP2, CSH2, EPO, LGALS1, ANGPT2, IL38, CER1, SLURP1, CD48, ALKAL1, FGF18, WNT4, RAET1G, FGF10, REG3G, IL17F, ANGPT1,
SST, NRTN, TGFB1, IL17C, NTF3, SEMA6B, IL4, RAET1L, IAPP, CDNF, MSTN, BDNF, LTA, WNT1, FAM3B, DLL4, CSHL1, SEMA7A, APOE, F2, METRNL, NTS, CCL16, TSHB, DHH,
SEMA4C, CCL15, GAS6, IFNA16, SEMA3A, CCL24, IL17A, EPGN, CCL11, IL17D, GDF5, ICOSLG, CX3CL1, REG1B, DEFB130B, SEMA3C, GDF10, ALKAL2, APP, FGF2, CXCL1, LTB, WNT10B, GREM1, ICAM2,
AMBN, IL15, GIP, PSPN, IZUMO1, CCL3, NPPA, CLEC2A, LRPAP1, WNT8B, WNT2, VEGFC, CRLF1, GNRH1, MICA, PDCD1LG2, TNFSF14, TAFA1, NECTIN2, JAG2, NTF4, TNFSF15, LGALS9, IFNA8, SEMA5A,
EFNB2, NODAL, CALCB, FGF7, RLN1, INHBE, NGF, PPY, ADIPOQ, PDGFA, EFNA5, DKK1, IL12B, ENDOU, SEMA3D, TNFSF13B, TAFA3, SCGB3A1, METRN, MDK, LHB, CSH1, INHBA, SEMA4F, FGF19,
GPNMB, FGF20, TAFA2, AGT, BTC, INS-IGF2, FGF17, CSF2, EDN2, IL33, IL16, IFNA10, FASLG, FGF6, TNFSF11, IL31, FBN2, VEGFB, PCSK1N, NPY, APELA, LAMC1, OSGIN1, DEFB103A, TGFB3,
TNFSF12, TAFA5, BMP6, GDF15, NAMPT, PNOC, SEMA6A, CGB3, DLL1, SEMA6D, BMP10, IL3, BMP5, HSPA1A, BAG6, IL19, IL9, BMP8A, APOA1, CLCF1, NPPB, IFNA5, INHBC, BMP8B, PTHLH,
CCN3, C1QTNF12, WNT3A, THPO, IL36B, KISS1, ZP3, KNG1, GPHB5, INHBB, TAC4, IL26, KAZALD1, CXCL9, SEMA4G, IFNA13, TNFSF10, CRIPTO, EDA, NPS, NBL1, WNT10A, GUCA2A, CNTFR, RELN,
LAMA1, IL1B, WNT5A, CRIPTO3, CSPG5, IFNE, IGF2, FGF22, EPHA7, IL6ST, LEP, VGF, APOB, AGRN, PVR, GDF1, IGF1, SEMA3F, NCR3LG1, TIMP1, PYY, PECAM1, CCK, IL11, RAET1E,
EFNA1, GAST, UTS2, INHA, TAC1, DAND5, GCG, IL36A, VEGFD, IL12A, IFNW1, BMP3, CGB1, FGF9, FAM3C, GDF3, TGFA, COLEC10, OSTN, WNT6, ARTN, GDF11, NPVF, HMGB1, CSF3,
IGFBP7, SEMA4A, CLU, FAM3A, IL23A, ADM5, TNF, OSM, AIMP1, VIP, WNT16, CNTF, BMP15, LEFTY2, GPR15LG, HMGB2, CHLSN, NRG4, IHH, PDYN, IFNL4, IL37, IL13, S100A4, FGF5,
IFNA7, NECTIN4, INSL6, FGF23, CALCA, CTSG, WNT9B, PLAU, NPPC, IL7, GDF2, CLEC2B, DPP4, PDGFB, IL36G, GDF6, SEMA3B, ITPRIPL1, IFNA2, CHGB, WNT11, ADM, ADA2, IFNA17, SEMA3G,
CD72, LAMA5, GDNF, CGB2, HAMP, LGALS3, DEFB130A, ERFE, CGA, IL17B, LEFTY1, CD40LG, GRN, BMP4, ULBP3, TNFSF13, HLA-E, VEGFA, FGF3, REG1A, CCL26, PRL, EDN3, LACRT, HBEGF,
POMC, TOR2A, HSPA8, GNRH2, CCL25, GREM2, CR2, SELPLG, WNT8A, IL2, FGF11, PTH, NRG1, NMU, CTF1, WNT5B, CCL5, ANGPT4, GDF7, BGLAP, OSGIN2, FGF12, EGF, CCL2, BMP7,
CD80, IL18, APOA2, ANGPTL3, DEFB110, IGFBPL1, GH2, FGF13, LGI1, TGFB2, WNT7B, SEMA4B, PGF, IFNB1, MMRN2, ICAM5, PF4, NXNL1, FGF21, SEMA6C, SECTM1, PGLYRP1, FGF4, IFNA4, AMH,
IL5, FGL1, JAG1, IFNA14

Set: Receptor Ligand Activity (GO:0048018)
